Organism: Homo sapiens
Source: Harmonizome dataset HMDB Metabolites of Enzymes
Set type: metabolite
Association: protein-metabolite associations by manual literature curation
Measurement: association by literature curation

Genes (34):
APOA1, APOA4, APOA5, APOB, APOC3, APOE, CD36, CEL, CES1, CETP, CPT1A, CPT1B, CPT2, DGAT1, DGAT2, LIPA, LIPC, LIPE, LIPF, LIPG, LPL, MGLL, MOGAT1, MOGAT2, MOGAT3,
MTTP, P4HB, PLB1, PNLIP, PNLIPRP1, PNLIPRP2, PNPLA3, PNPLA4, SLC27A1

Gene list: TG(24:0/20:5(5Z,8Z,11Z,14Z,17Z)/18:3(9Z,12Z,15Z))
Link: http://www.hmdb.ca/metabolites/HMDB47646
